Organism: Homo sapiens
Source: Harmonizome dataset PhosphoSitePlus Phosphosite-Disease Associations
Set type: disease
Association: protein-disease associations where mutation of phosphosite on protein is implicated in disease
Measurement: association by literature curation

Genes (1):
ABL1

Set: leukemia
A cancer that affects the blood or bone marrow characterized by an abnormal proliferation of blood cells.. A progressive, malignant disease of the blood-forming organs, characterized by distorted proliferation and development of leukocytes and their precursors in the blood and bone marrow. Leukemias were originally termed acute or chronic based on life expectancy but now are classified according to cellular maturity. Acute leukemias consist of predominately immature cells; chronic leukemias are composed of more mature cells. (From The Merck Manual, 2006)|A malignant (clonal) hematologic disorder, involving hematopoietic stem cells and characterized by the presence of primitive or atypical myeloid or lymphoid cells in the bone marrow and the blood. Leukemias are classified as acute or chronic based on the degree of cellular differentiation and the predominant cell type present. Leukemia is usually associated with anemia, fever, hemorrhagic episodes, and splenomegaly. Common leukemias include acute myeloid leukemia, chronic myelogenous leukemia, acute lymphoblastic or precursor lymphoblastic leukemia, and chronic lymphocytic leukemia. Treatment is vital to patient survival; untreated, the natural course of acute leukemias is normally measured in weeks or months, while that of chronic leukemias is more often measured in months or years. (Experimental Factor Ontology, EFO_0000565)
